GO term: double-stranded DNA 5'-3' DNA exonuclease activity
Species: Mus musculus
Database: Gene Ontology annotations
Description: Catalysis of the sequential cleavage of mononucleotides from a free 5' terminus of a double-stranded DNA molecule.
Identifier: GO:0051908
Synonyms: double-stranded DNA 5'-3' exodeoxyribonuclease activity
Parent terms: is a double-stranded DNA exodeoxyribonuclease activity; is a 5'-3' DNA exonuclease activity
Aspect: molecular function
Evidence codes: IEA electronic annotation; ISO sequence orthology

Genes annotated directly (1):
- Exo1 (exonuclease 1): enables, IEA; ISO
